# Situs Inversus Totalis

Organism: Homo sapiens
Source: Harmonizome dataset DisGeNET Gene-Disease Associations
Set type: disease
Association: gene-disease associations curated from genetic association studies
Measurement: genetic association by data aggregation from genome-wide association and other genetic association studies

A left-right reversal (or mirror reflection) of the anatomical location of the major thoracic and abdominal organs. (Human Phenotype Ontology, HP_0001696)

Genes (102):
CCDC39 WT1 WDPCP KIAA0586 CEP41 ZMYND10 PITX2 DNAAF5 DYNC2LI1 CFAP53 OTX2 PIBF1 GDF1 DNAH5 RSPH3 B9D1 GAS2L2 PKD1 RPGRIP1L CEP290 DNAAF11 DNAH1 DNAAF6 TMEM107 MSX1
RPGR CEP55 ARMC9 CFC1 PIEZO2 CEP120 DNAAF3 UBR1 RSPH9 CCNO ODAD3 IRF6 TP63 DNAAF4 CFAP298 B9D2 DNAI2 CEP104 DNAAF2 DNAJB13 PKD2 MMP21 DRC1 PQBP1 HYDIN
DRC2 EVC2 DNAI1 CSPP1 ODAD2 FAM187A DNAH9 MCIDAS ARL13B KATNIP DNAAF1 NPHP3 DRC4 CPLANE1 TCTN2 DNAH7 EVC ZIC3 MKS1 NECTIN1 UVRAG STK36 TCTN1 INPP5E DNAAF19
NME8 NME7 SPAG1 USP11 ARL3 RPGRIP1 DNAH11 CFAP300 LRRC56 TMEM67 ODAD1 DNAL1 HES7 CCDC40 ODAD4 TMEM216 TMEM237 PKD1L1 TMEM231 OFD1 AHI1 CC2D2A HYLS1 GLI1 PRRX1
RSPH1 RSPH4A

Link: https://www.disgenet.org/browser/0/1/0/C4551493
